Disease: oculopharyngodistal myopathy 3
Species: Homo sapiens
Database: Rat Genome Database disease ontology annotations
Description: An oculopharyngodistal myopathy that is characterized by progressive muscle weakness with ocular, facial, pharyngeal, and distal limb involvement, resulting in dysarthria and gait difficulties and that has material basis in heterozygous trinucleotide repeat expansion (CGG) in the 5-prime untranslated region (UTR) of the NOTCH2NLC gene on chromosome 1q21.
Identifier: DOID:0081299
Synonyms: OPDM3
Parent terms: is a autosomal dominant disease; is a oculopharyngodistal myopathy
Evidence codes: IAGP association of genotype and phenotype

Genes annotated directly (1):
- NOTCH2NLC (notch 2 N-terminal like C): IAGP from OMIM
